GO term: regulation of protein localization to mitochondrion
Species: Bos taurus
Database: Gene Ontology annotations
Description: Any process that modulates the frequency, rate or extent of protein localization to mitochondrion.
Identifier: GO:1903747
Parent terms: is a regulation of protein localization
Regulates: regulates protein localization to mitochondrion
Child terms with annotated genes: negative regulation of protein localization to mitochondrion (2); positive regulation of protein localization to mitochondrion (5)
Aspect: biological process
Evidence codes: IEA electronic annotation

Genes annotated directly (1):
- SREBF1 (sterol regulatory element binding transcription factor 1): involved in, IEA

Further genes annotated to more specific terms (7):
- FBXW7 (F-box and WD repeat domain containing 7)
- G1K1D0
- HSPA1L (heat shock 70kDa protein 1-like)
- LRRK2 (leucine rich repeat kinase 2)
- MAPK1 (mitogen-activated protein kinase 1)
- SIAH3 (siah E3 ubiquitin protein ligase family member 3)
- TOMM7 (translocase of outer mitochondrial membrane 7)
